# meiotic metaphase I homologous chromosome alignment

Organism: Drosophila melanogaster
Source: Gene Ontology annotations
Aspect: biological process
Evidence codes: IMP mutant phenotype

A cell cycle process whereby homlogous chromosomes are positioned in a specific order and orientation at the metaphase plate (spindle equator) by the spindle machinery and centromere/kinetochore arrangement during meiosis I chromosome segregation. This alignment ensures that each daughter cell will receive the correct number of chromosomes during cell division.

Genes annotated directly (1):
- Mps1 (Monopolar spindle 1): involved in, IMP PMID:15823541

Further genes annotated to more specific terms (1):
ssp2

Identifier: GO:0043060
Synonyms: meiotic metaphase I chromosome alignment
Parent terms: is a meiotic metaphase chromosome alignment; part of homologous chromosome segregation
Child terms with annotated genes: spindle attachment to meiosis I kinetochore (1)
